BFTC-905
Homo sapiens, Harmonizome dataset Klijn et al., Nat. Biotechnol., 2015 Cell Line Gene Expression Profiles

Set type: cell line
Association: gene-cell line associations by differential expression of gene across cell lines
Measurement: gene expression by RNA-seq

High expression (585):
NACC1, YBX1, EIF5, PABPC4, ZNF691, E2F4, DDX60, WDR74, CAP1, DPP3, MYCBP, GJA9-MYCBP, SNX31, NDUFS5, PPIH, RAD23A, SPINDOC, FIBP, ZNF440, TIMM29, FBXW9, EIF1AD, RLF, AKIRIN1, SART1,
SIVA1, KLC2, SVBP, PPIE, NCBP2AS2, THAP11, NSMAF, NFYC, PUDP, GET3, OASL, PGAM1, MCM4, C11ORF48, VPS35, THAP4, C1orf50, SSRP1, ERMAP, ANAPC15, ZMPSTE24, CARM1, RCE1, SF3B2, STIP1,
CTNND1, OTUB1, TRIT1, TMX2-CTNND1, NFYC-AS1, BOP1, CDIN1, ARHGEF4, GADD45GIP1, MRPL11, ALG3, BRMS1, ELOF1, DLK2, ESRRA, LRTOMT, TRIR, EMC8, BANF1, ACVR1C, NOB1, STOML2, TMEM41A, FAM86C1P, NDUFS8,
UBAP2, SMAP2, PRKCSH, EEF1D, YIF1A, CLMB, RPL35A, SNORA57, LAMTOR1, PPCS, TRMT112, NUDT2, HIVEP3, ARAP1-AS2, PTGES2, DOCK6, SIGMAR1, GIT1, S1PR5, FOXJ3, HAS3, BAG5, PAK6, NOL6, WDR83OS,
KLHL36, KARS1, PPT1, MUTYH, LOC220729, ZNF436, EIF4G1, BTBD2, PARS2, DUS2, HAP1, ACD, ZC3HAV1, GSTP1, ABCC10, HSF1, DNAJA2, CYC1, MFSD2A, CIAPIN1, RAVER1, SLC2A1, ZNHIT2, ABCF3, PARL,
XRCC3, TCOF1, LRIG3, PGM2, CDH3, HPDL, HOOK2, AFAP1L2, UTP4, RPS26, ZNF488, CDCA4, CLCN2, HMGA1, WDR83, MAP3K9, TUT1, WWP2, UQCC3, SLIRP, FCF1, SCYL1, CTPS1, ARAP1, PPP1CA,
SOX7, HEATR3, PLLP, PCNX3, SMPD5, FANCG, STX10, CDC20, ECSIT, GLRX3, NECTIN1, SMCHD1, SOX15, ZDHHC24, EXO5, RBM14-RBM4, KXD1, LOC100506411, ANKRD65, SMARCA4, AHSA1, TYSND1, UPF1, DDX19A, AQP3,
TBL1XR1, TEDC1, SLC33A2, INTS5, PIGO, FARSA, MRPS2, LTBP2, KEAP1, MRPL21, SHROOM2, NDUFV1, H19, ERAL1, PSMA3, PABPC1, ZC3H18, NUDT22, SPATA33, MTA1, IGF2BP2, ACTL6A, STAMBP, RRAGC, ECE2,
GTF2H3, LMLN, BRF1, CARNMT1, HPS6, DNM2, S100A2, ZDHHC5, ZMYND19, TBR1, SAT1, TTLL4, LDLR, RIOX1, ZC3HAV1L, STN1, PPP6R3, HSPE1, SNORA55, LRRC41, MYCL, SH3BP1, COA8, ZFP69, CFAP20,
TONSL, TRMT61A, DPH2, IMPDH1, CLTRN, NETO2, PPP4R1, TTLL12, YES1, RAB1B, SLC7A5, DUOX1, CLPB, COQ9, RPL23A, HP11026, MACF1, MTA2, CMTM1, STX6, COX8A, SIRT5, ARL2, CFL1, RPL8,
ZC3H3, FAU, ZNF433, PTK2, ERI3, FGF11, GAPDH, RPL13, CATSPERZ, TCP1, ANK1, NRARP, IGHMBP2, TRMT1, CHERP, NAA40, ABITRAM, EIF3G, MSL3B, COASY, CIZ1, IPO4, TMEM134, SPTBN2, MARK2,
USP14, FZD6, NR2F6, UBXN2B, GLE1, CCDC124, PDCD10, VTI1B, ZNF653, PRSS54, FGFR3, PLEKHG6, PRPS2, ZNF844, SLC68A1, PRDX2, RPS6KB2, MAPK6, LRCH3, PRKCH, DICER1, TRAPPC2L, ATP1B3, THOC1, KATNB1,
FHOD3, NIP7, KDM2A, RNF121, CAPN1, HSPE1-MOB4, N4BP1, RFWD3, OPA1, RAD9A, TBC1D8, EXOSC6, INPP5A, A4GALT, CPT1A, EFCAB14, BAG3, COX4I1, NUP93, SLC25A39, ZNF426, SERINC2, MMS19, ANO1, TRERF1,
LIAS, IGF2BP1, CHMP1A, DDB1, MEST, SPC24, PNCK, PLCE1, DNAJB1, EDARADD, BCS1L, EEF1G, ZNRD2, ORC6, MCRS1, RBM4, COL17A1, FBXO27, IER5, FXR1, PYM1, PUF60, ZFYVE21, PRMT7, WDR59,
MCMBP, CPSF1, RNASEH2A, GEMIN5, DENND2C, BANP, TMEM250, MAF1, POLDIP2, MRPL2, TMEM69, SNRPF, TMEM223, NIPAL1, RAG1, CTU2, DNAJC19, EPPK1, PDLIM1, COG4, AFG3L2, LOC100506286, ARTN, MAP3K4, CEP192,
LRPPRC, SELENOH, RPS6KA4, JRK, MRPL47, ZNF823, PPP1R16A, GTPBP6, AKT1, ILF3-DT, NOP10, TECR, PRMT5-AS1, GOT2, HSP90AB1, AFAP1-AS1, HSPD1, EFCAB14-AS1, ZDHHC12, MYO19, BMP8B, LRRC8A, CLTA, NDC1, ENTPD3,
COXFA4L2, MIR4745, ARPC2, PRICKLE3, LOC100288181, GSTO2, CA9, TM4SF19-DYNLT2B, GPR153, USP10, SURF2, C11orf24, AK4, RNF4, NET1, TIMM9, VAC14, BTBD6, SNRPA, APEX1, LOC100131132, CFAP20DC, LOC100132240, BLTP2, ORC3,
UBA52, NAA25, MIR939, DHODH, RAPGEFL1, TMCO6, CLBA1, MEAK7, HSP90AB3P, RPP25L, CFAP263, DUSP11, ACOT11, PLCB3, SACK1H, TSPAN15, MARK3, MRPL19, CDCA7L, GPD2, SLC29A3, CEL, YEATS2, NF1, MFN2,
TRUB1, MIR639, SMU1, SPON1, SLC44A2, RGP1, RAB34, SLC3A2, RCOR2, DYNC2LI1, CHCHD5, MICB, RFC4, ATP5MJ, CDT1, LTO1, ZNF20, LSG1, RPAP1, PUS1, FAM222B, PRKDC, AP1M2, BMS1, CLP1,
LY6K, PACS2, FASN, BNIP3, JAG2, DYNLT2B, PWWP2B, NAPRT, NUP214, GM2A, MYL12B, PSKH1, C19orf44, NDUFB5, EBNA1BP2, DCAF4, TNPO2, LRP5, WDR5, WNT2B, EXOC6B, PRMT5, RNF38, KLHL5, ATR,
ILF3, IPO13, CSNK2A2, SNORD25, RNMT, AAMP, TMEM231, VANGL1, SWSAP1, JUNB, NIF3L1, ZNF436-AS1, FAM120A, BOLA3, HS6ST1, NUP37, RFT1, NADSYN1, PPP4R4, DDX18, SAMHD1, PRR5-ARHGAP8, DDX19B, LINC00662, NOLC1,
PPAN, AP2M1, PACS1, KCNQ4, ARHGAP23, TEFM, ANAPC4, ZNF317, FSCN1, MKNK1, KIAA0586, EBAG9, ARL2-SNX15, HSPA1A, FAT2, NELFA, GUF1, ZFP64, CDH4, SLC38A5, MBOAT1, ZNF511, NDC80, MRPL30, YIPF2,
PSEN1, VCP, ACACA, PHKB, APRT, CA5BP1, NOC4L, PGAP2, DUSP7, IMP4, TIGD5, ENO1, ADISSP, DHCR7, CTBP1, EFTUD2, THOC3, HOXA-AS3, MUC4, VAC14-AS1, KTN1-AS1, EEF1AKMT2, FURIN, RPUSD2, TRAF3IP2,
AGO2, CTTN, UQCRH, RBM14, MTHFSD, MAP7D2, SLC52A2, TMEM205, TBX1, MAPK13

Low expression (665):
CCDC183, C21orf91-OT1, HCG27, MEGF11, GK, ZNF75A, ERVK13-1, LRP5L, CLN8, CCDC183-AS1, ARHGAP33, HHIPL2, MIR616, RPS15AP10, TOPORS, SLC26A5, FBXO10, ADCY5, SNAPC3, RAB33B, NUCB2, TLCD3B, LINC00999, LOC389831, HELQ,
MOSMO, TMC3, TMEM86A, SLC8A2, LINC00926, TXNDC15, PLRG1, ELMOD2, PLA2G4C, SMPD1, LOC399815, DRC12, H2BC20P, LOC554206, PIERCE2, NME9, PGAM2, ELF2, MACROD2, TMX4, FAM24B-CUZD1, ARHGEF10, SLC25A51, EID3, HMGN5,
CPPED1, GSK3B, SLC9A8, MT-TG, RAB6B, FBXW7, TMX3, ATG12, EBLN3P, DOCK11, COLQ, MACO1, TXNL1, CACNA2D2, LONRF3, PIN4, WDR45, CYTH2, LOC100507419, SEC22B, DIPK2A, MAPK3, SH3BGRL, LINC00342, FAM131B,
ACP4, CALCOCO1, STXBP5L, RNF103, RAB30-DT, DRP2, ATG4A, UCP3, C21orf91, NLGN3, CLEC16A, PTCHD3P1, STX1B, ACAD9, TLR9, TRIM3, GDPD5, USP35, VBP1, FAM111A, C3orf18, FOXO4, AKAP7, LOC100652925, LOC728024,
ZBTB20, HLA-L, FBXL19-AS1, CATSPERG, LYSMD3, SPTBN4, RNF144A, TIGD7, TPK1, SLC66A2, ANKRD36C, TTLL3, LRRC37A3, AMH, MEX3B, DNASE1L2, C3orf49, GAB2, TSPYL2, MMAA, CLIC2, USP38, CADPS2, PGBD2, SSPOP,
NOAZFP, SLC23A1, ATP6AP1, KIRREL2, TRAM1, LOC284600, CCER2, MRPS18C, GABARAP, ZNF638-IT1, NDUFB6, DMXL1, FUNDC2, SIRT4, LOC390937, KPNA1, ANKRD44, GAB3, ZNF300, DENND4C, MIR4712, CARD8, GRK3, PCBP4, MIR4321,
ZNF81, TSSK3, TBC1D23, CSRNP2, TRMT10B, CDC37L1, THOC2, MECP2, KCND1, UBL3, MEX3C, SEPTIN4, FBXL17, ZNF407-AS1, MAGED2, DNAJB13, B3GALT6, SNX4, APRG1, NAALAD2, OSGIN2, SCNN1D, ANKDD1A, MTHFR, ATP7A,
FAM87B, BRD10, LOC100507395, ASTN2, TMEM184C, FNIP1, MIR635, XRRA1, ARFIP1, ZNF557, ABRAXAS1, TPM4, ADCY10, NAGA, LOC100507283, MMGT1, SYNE1, FAM50A, OVGP1, BBS9, BMS1P20, LOC338667, PMVK, DZANK1, HEMK1,
TSPAN18, SIGLEC10, MAGT1, GPKOW, DNAAF10, SNX16, TMEM234, PLAA, SMARCA5, SPMIP4, TRNAU1AP, CLK1, LRRC75B, ARR3, RPL10, GIPR, TNFSF4, APLP1, ABTB1, DNAJB9, RMP64, PPP2R5B, LOC729603, GRIK1, SLC26A10P,
CLEC4A, GAS2L3, BDNF-AS, ALKBH6, LRRC69, RBMX2, NOSTRIN, SCARNA9, PIGY, JPX, ZCCHC7, LOC283887, UBB, DEMA1, RABAC1, TRIM4, CYB5D1, HLA-DMB, SFXN2, PIGN, CCDC7, SNORD10, LARGE1, WDR7, CCDC171,
INE1, BRSK1, FEM1C, RBM3, PRMT9, ZNF154, TMEM164, SLC6A16, SNAI3-AS1, MIR186, CFAP53, CAMK2B, SNX2, AAMDC, HP1BP3, ZSCAN20, VWA5A, RFX5, MINAR1, MAP1LC3A, GPAT4, HSD3B7, NFATC2IP, CA11, UBE2A,
OGA, TOMM40L, KIF3A, HAGH, MSANTD2, MICAL1, RLIM, ATG3, HAPSTR1, LRRC37A6P, ARSA, PI4KA, TMEM50B, PHF20, PLGRKT, MFSD1, USP12, FBXO11, MAMSTR, FAM111B, KLF6, HDAC8, SETD7, LOC100507487, ZC3H12B,
LOC100506458, KAT2B, SNORD58C, CCDC126, LOC100288152, COPB2, TCP11L1, TTLL9, USP9X, STARD4-AS1, PNRC2, DYRK1A, NATD1, C18orf32, ZDHHC21, SENP7, NLRC4, ACO1, FLJ45513, AGO4, SLC35A5, DCAF10, MBD1, RTN4RL2, NAPA,
NR1I3, C19orf12, NTAN1, RPS27L, NUMBL, CCDC13, SCOC, PRR4, CPQ, RPL32P3, NKAP, RAB11FIP3, DNAH1, AMIGO3, NAPA-AS1, DCDC2B, SRPRB, MT-TH, ZNG1E, WAC-AS1, VPS36, MTMR3, RIC1, YAF2, MORF4L2-AS1,
VCPIP1, AK9, MEAF6, MELK, LOC283693, HCFC2, TPP1, RNF146, DCHS1, HSPA13, TAGLN, DORIP1, LOC653160, FRY, DRC2, DDR2, BTG3, KIAA0319L, KIFAP3, THAP9-AS1, GPR137C, VTN, KATNAL1, APOL2, CCDC112,
CNDP2, POPDC2, RRAGA, MANEA, LOC283788, FREY1, DNHD1, EOLA1-DT, SMARCA2, JAK2, SLC16A8, MMP24, AK3, NARS1, ATXN7, SPTY2D1, ZBTB18, LOC100506486, SMCO4, YPEL1, RAPGEF2, TAF9B, LYG1, EPB41L2, LOC90834,
GATB, ZNF764, AQP1, COX17, TSR2, LINC01547, FMNL3, NOCT, WIPI1, CCDC71L, WDR13, POGLUT1, STX12, CACFD1, GP6, WAC, ZNF674, IL17RA, FBXO3, MT-ATP8, GGT7, CIRBP-AS1, MAP3K7CL, SLC23A3, MED29,
UBE2G2, CSRNP1, MOAP1, MIA3, LOC100506538, VMA21, NIT2, KCNAB3, BRK1, MIR3064, BORCS7, FAM168A, PICALM, SCARNA16, SNAP29, SLC9A3, HEMK2, TMEM50A, RIBC1, ERICH6, XKR9, MGRN1, TIMM10B, STX4, MYO15A,
SMTN, LINC01134, SNORD73A, HNRNPH2, KATNAL2, CELA2B, ZNF805, PSMD6-AS2, C20orf96, MIR630, PDIA5, LINC-PINT, KCNQ1OT1, MT-TR, ATP6AP2, COMMD3-BMI1, TFE3, C6orf62, LOC81691, SPCS2, MAN2C1, ASIC3, APPBP2, SLC41A2, RAB2A,
NUDT7, ZNF546, TCTA, PLPP5, PARD6G-AS1, RP2, MYH7B, CRNDE, ABCD1, HERC3, ATF5, SIRT2, NOL3, SSC5D, MCTS1, ZEB1, LOC100506282, BMI1, ZXDC, SELENOK, LZTR1, STXBP5, RGS11, WDTC1, HSD11B1L,
RNY5, IFT27, LILRB3, ATRX, ANAPC10, STAG3L2, C2CD2L, CDR2, CD99L2, C1S, RRN3P3, HLA-DMA, TRAK2, HBP1, MIR4258, TRIM36, COL11A2, HMOX1, PPP1R3F, MISFA, ZC2HC1A, SLC26A4, PSPN, GPRASP1, ARFGEF1,
LINC00294, C5orf24, LENG1, BFAR, PTP4A2, SLC16A4, KIDINS220, DECR1, EXOG, TCEAL1, GRHPR, CREBRF, SNIP1, TRAPPC14, LRRC75A, MIR548D1, CBX2, HIRIP3, YTHDF3, MT-ND5, CCNI2, RAB6A, TRPC4AP, MTCL3, GGH,
UBE2B, HNRNPU, PAQR6, NECAB3, NAA60, IL11RA, VEPH1, ALDH8A1, LINC00921, MGC15705, ROBO3, WWP1, ESAM, MEIS3, THBS3, TUBA8, NRGN, ZDHHC11B, CCDC154, CCDC81, AXIN2, MBD4, LOC653739, JADE3, DCTN5,
COMMD1, MSL2, RANBP6, NDUFB4, DNAJC1, ABCE1, DUSP8, SGTB, TNRC6C, MTMR6, CEP97, SLC25A20, ZNF324B, SNORA29, KCTD13, C1QTNF3, RUSC2, GUSBP15, DENND5B, RAP2A, CFP, WDR44, ARRB1, SEC24D, DNAJC28,
GNB1, RPL36A-HNRNPH2, LRGUK, RUSF1, SERHL, LMAN1, CYP3A5, CEP63, MMP25, IL15, APOOL, OTUD4, MOSPD1, PTGR3, MIRLET7D, LOC100652768, NDUFC1, PRPF18, LOC100134091, CSTPP1, MMP19, APC, FTCDNL1, NCOA1, POU6F1,
SCARB2, ABHD10, PI4KAP1, NR4A3, KDM4C, DDX5, ZNF449, STMN1, MAN1A1, CSGALNACT2, DACT3, GNRH2, CREB5, ZNF148, PAXBP1-AS1, BORCS6, FIG4, BTD, HMGCL, ZNF641, IFNAR2, CXXC1, SLC5A2, RGS3, CCDC92,
DNAAF4-CCPG1, ZNF407, COMMD9, ATP9B, B3GLCT, LOC100147773, RNF138P1, PARD3B, CDC42BPA, SLC12A7, EXOSC3, SLC30A5, DCAF4L1, FMO5, XBP1
